Gene-disease associations from all sources, text mining included, DisGeNET
Organism: Homo sapiens

DEAFNESS, AUTOSOMAL DOMINANT 6: WFS1
DEAFNESS, AUTOSOMAL DOMINANT 64: DIABLO
DEAFNESS, AUTOSOMAL DOMINANT 65: TBC1D24
DEAFNESS, AUTOSOMAL DOMINANT 66: CD164
DEAFNESS, AUTOSOMAL DOMINANT 67: OSBPL2
DEAFNESS, AUTOSOMAL DOMINANT 68: HOMER2
DEAFNESS, AUTOSOMAL DOMINANT 69: KITLG
DEAFNESS, AUTOSOMAL DOMINANT 70: MCM2
DEAFNESS, AUTOSOMAL DOMINANT 71: DMXL2
DEAFNESS, AUTOSOMAL DOMINANT 72: SLC44A4
DEAFNESS, AUTOSOMAL DOMINANT 74: PDE1C
DEAFNESS, AUTOSOMAL DOMINANT NONSYNDROMIC SENSORINEURAL 39, WITH DENTINOGENESIS IMPERFECTA 1: DSPP
DEAFNESS, AUTOSOMAL DOMINANT, WITH PERIPHERAL NEUROPATHY: GJB3
DEAFNESS, AUTOSOMAL RECESSIVE 101: GRXCR2
DEAFNESS, AUTOSOMAL RECESSIVE 102: EPS8
DEAFNESS, AUTOSOMAL RECESSIVE 103: CLIC5
DEAFNESS, AUTOSOMAL RECESSIVE 104: RIPOR2
DEAFNESS, AUTOSOMAL RECESSIVE 106: EPS8L2
DEAFNESS, AUTOSOMAL RECESSIVE 107: WBP2
DEAFNESS, AUTOSOMAL RECESSIVE 108: ROR1
DEAFNESS, AUTOSOMAL RECESSIVE 109: ESRP1
DEAFNESS, AUTOSOMAL RECESSIVE 111: MPZL2
DEAFNESS, AUTOSOMAL RECESSIVE 15: GIPC3
DEAFNESS, AUTOSOMAL RECESSIVE 17 (disorder): SLC26A4
DEAFNESS, AUTOSOMAL RECESSIVE 18B: OTOG
DEAFNESS, AUTOSOMAL RECESSIVE 1A (disorder): GJB2, GJB6, GJB3, SMIM12
DEAFNESS, AUTOSOMAL RECESSIVE 25: GRXCR1
DEAFNESS, AUTOSOMAL RECESSIVE 26: GAB1
DEAFNESS, AUTOSOMAL RECESSIVE 29: CLDN14
DEAFNESS, AUTOSOMAL RECESSIVE 31: WHRN
DEAFNESS, AUTOSOMAL RECESSIVE 32: CDC14A
DEAFNESS, AUTOSOMAL RECESSIVE 35: ESRRB
DEAFNESS, AUTOSOMAL RECESSIVE 36, WITH OR WITHOUT VESTIBULAR INVOLVEMENT: ESPN
DEAFNESS, AUTOSOMAL RECESSIVE 39 (disorder): HGF
DEAFNESS, AUTOSOMAL RECESSIVE 42 (disorder): ILDR1
DEAFNESS, AUTOSOMAL RECESSIVE 44: ADCY1
DEAFNESS, AUTOSOMAL RECESSIVE 48: CIB2, CIB1
DEAFNESS, AUTOSOMAL RECESSIVE 49: MARVELD2
DEAFNESS, AUTOSOMAL RECESSIVE 57: PDZD7
DEAFNESS, AUTOSOMAL RECESSIVE 59: PJVK
